Organism: Drosophila melanogaster
Source: FlyEnrichr library GO Biological Process GeneRIF
Set type: genes linked to the term through PubMed papers that mention both

Genes (10):
248238, apolpp, Apoltp, crq, hh, Nrx-IV, pes, ptc, Snmp1, wg

Gene list: lipoprotein transport (GO:0042953)
